microRNA set: positive regulation of developmental growth
Species: Homo sapiens
Database: miEAA, miRPathDB GO Biological process mature

microRNAs (30):
hsa-miR-1-3p, hsa-miR-4800-3p, hsa-miR-205-5p, hsa-miR-200c-3p, hsa-miR-34c-5p, hsa-miR-9-5p, hsa-miR-126-3p, hsa-miR-33b-5p, hsa-miR-185-5p, hsa-miR-200b-3p, hsa-miR-199a-5p, hsa-miR-668-3p, hsa-miR-494-3p, hsa-miR-196b-5p, hsa-miR-140-5p, hsa-miR-181a-5p, hsa-miR-206, hsa-miR-451a, hsa-miR-199a-3p, hsa-miR-184, hsa-miR-144-3p, hsa-miR-128-3p, hsa-miR-21-5p, hsa-miR-101-3p, hsa-miR-204-5p,
hsa-miR-296-5p, hsa-miR-133b, hsa-miR-125a-5p, hsa-miR-200a-3p, hsa-miR-429
